# intra-Golgi vesicle-mediated transport (GO:0006891)

Organism: Danio rerio
Source: FishEnrichr library GO Biological Process 2018
Set type: genes annotated to a Gene Ontology biological process

Genes (25):
trappc3, copz1, cog3, nsfa, rab6ba, copz2, cog4, cog5, rab41, copg2, vti1a, cog8, copb2, cope, dnajc28, golga5, cog6, copa, copb1, gosr2, rab6bb, trappc10, cog2, vti1b, nsfb
